# GOBP_ACTIN_FILAMENT_DEPOLYMERIZATION

Organism: Mus musculus
Source: MSigDB 2026.2.Mm, GO biological process

actin filament depolymerization

Members (55):
Actn2 Add1 Add2 Add3 Aqp2 Arpc2 Avil Capg Capza1 Capza1b Capza2 Capza3 Capzb Carmil1 Carmil2 Cfl1 Cfl2 Cracd Dstn Eps8 Evl F2rl1 Flii Gsn Lima1
Lmod1 Lmod2 Lmod3 Mical1 Mical2 Mical3 Mtpn Pdxp Pik3ca Plek Plekhh2 Ppp1r9b Rdx Scin Sema5a Sh3bp1 Shroom2 Specc1l Svil Swap70 Tmod1 Tmod2 Tmod3 Tmod4 Tpm1
Twf1 Twf2 Vil1 Vill Wdr1

Exact source: GO:0030042
